Schimke Immunoosseous Dysplasia
Homo sapiens, Harmonizome dataset DisGeNET Gene-Disease Associations

Link: https://www.disgenet.org/browser/0/1/0/C0877024
Set type: disease
Association: gene-disease associations curated from genetic association studies
Measurement: genetic association by data aggregation from genome-wide association and other genetic association studies

Genes (20):
AKR1B10 ANGPTL2 ANGPTL4 ANKS4B CHPT1 DHDDS ELN GM2A HEXB IL7 IL7R MPL NOTCH1 PANK2 PTN SMARCA1 SMARCA2 SMARCA4 SMARCAL1 ZRANB3
